Disease: varicose veins
Species: Homo sapiens
Database: Alliance of Genome Resources disease annotations
Description: A vein disease that is characterized by swollen, twisted veins visible just under the surface of the skin.
Identifier: DOID:799
Synonyms: varices; varicose disease; varicose vein; varix; venous ectasia; venous varices
Parent terms: is a vein disease
Child terms with annotated genes: pelvic varices (10)
Evidence codes: IAGP association of genotype and phenotype; IDA direct assay; IEP expression pattern

Associated genes (13):
- DLL4 (delta like canonical Notch ligand 4): marker, IEP PMID:26808710
- EFNB2 (ephrin B2): marker, IEP PMID:26808710
- ESR2 (estrogen receptor 2): implicated, IAGP PMID:16153823; IAGP PMID:18070128
- HEY2 (hes related family bHLH transcription factor with YRPW motif 2): marker, IEP PMID:26808710
- HFE (homeostatic iron regulator): implicated, IAGP PMID:16678024; IAGP PMID:16102632
- LEPR (leptin receptor): marker, IEP PMID:22773832
- LUM (lumican): marker, IEP PMID:15871312
- MBL2 (mannose binding lectin 2): marker, IEP PMID:19997692
- MIR21 (microRNA 21): marker, IEP PMID:22773832
- MMP1 (matrix metallopeptidase 1): implicated, IDA PMID:12175972
- MMP9 (matrix metallopeptidase 9): implicated, IDA PMID:16465063
- PECAM1 (platelet and endothelial cell adhesion molecule 1): marker, IEP PMID:26808710
- VIM (vimentin): marker, IEP PMID:26808710

Shown not to apply (1):
- ESR1 (estrogen receptor 1): not implicated, IAGP PMID:16153823

Further genes annotated to more specific terms (10):
CASP9, FAS, HIF1A, HMOX1, HSP90AA1, HSP90AA4P, HSPD1, IL1A, IL1B, PDCD10
